GO term: negative regulation of potassium ion transport
Species: Sus scrofa
Database: Gene Ontology annotations
Description: Any process that stops, prevents, or reduces the frequency, rate or extent of the directed movement of potassium ions (K+) into, out of or within a cell, or between cells, by means of some agent such as a transporter or pore.
Identifier: GO:0043267
Synonyms: down regulation of potassium ion transport; down-regulation of potassium ion transport; downregulation of potassium ion transport; negative regulation of K+ transport; negative regulation of potassium transport
Parent terms: is a regulation of potassium ion transport; is a negative regulation of monoatomic ion transport
Regulates: negatively regulates potassium ion transport
Child terms with annotated genes: negative regulation of potassium ion transmembrane transport (5)
Aspect: biological process
Evidence codes: IEA electronic annotation

Genes annotated directly (2):
- CASQ2 (calsequestrin 2): involved in, IEA
- PTK2B (protein tyrosine kinase 2 beta): involved in, IEA

Further genes annotated to more specific terms (5):
- KCNE1 (potassium voltage-gated channel subfamily E regulatory subunit 1)
- KCNE5 (potassium voltage-gated channel subfamily E regulatory subunit 5)
- KCNH2 (potassium voltage-gated channel subfamily H member 2)
- NEDD4 (NEDD4 E3 ubiquitin protein ligase)
- NEDD4L (NEDD4 like E3 ubiquitin protein ligase)
